microRNA: mmu-miR-3067-5p
Species: Mus musculus
Database: DIANA-TarBase v9

Targets supported by HITS-CLIP (2):
Myb, Shprh
